Organism: Gallus gallus
Source: Gene Ontology annotations
Aspect: biological process
Evidence codes: IEA electronic annotation

Genes annotated directly (2):
- P2RX7 (purinergic receptor P2X 7): involved in, IEA
- SLC35E3 (solute carrier family 35 member E3): involved in, IEA

Further genes annotated to more specific terms (128):
- A0A8V0XUZ9
- A0A8V0YYX9
- ABCA1 (ATP binding cassette subfamily A member 1)
- ABCA3 (ATP binding cassette subfamily A member 3)
- ABCA4 (ATP binding cassette subfamily A member 4)
- ABCA7 (ATP binding cassette subfamily A member 7)
- ABCB1 (ATP binding cassette subfamily B member 1)
- ABCB1LA (ATP-binding cassette, sub-family B (MDR/TAP), member 1-like A)
- ABCC1 (ATP binding cassette subfamily C member 1)
- ABCC5 (ATP binding cassette subfamily C member 5)
- ABCC6 (ATP binding cassette subfamily C member 6)
- ABCG1 (ATP binding cassette subfamily G member 1)
- ANKH (ANKH inorganic pyrophosphate transport regulator)
- ANO3 (anoctamin 3)
- ANO4 (anoctamin 4)
- ANO6 (anoctamin 6)
- ANO9 (anoctamin 9)
- APOA1 (apolipoprotein AI)
- APOA4 (apolipoprotein A4)
- APOA5 (apolipoprotein A5)
- ATG9A (autophagy related 9A)
- ATP10A (ATPase phospholipid transporting 10A (putative))
- ATP10B (ATPase phospholipid transporting 10B (putative))
- ATP10D (ATPase phospholipid transporting 10D (putative))
- ATP11A (ATPase phospholipid transporting 11A)
- ATP11B (ATPase phospholipid transporting 11B (putative))
- ATP11C (ATPase phospholipid transporting 11C)
- ATP8A1 (ATPase phospholipid transporting 8A1)
- ATP8A2 (ATPase phospholipid transporting 8A2)
- ATP8B1 (ATPase phospholipid transporting 8B1)
- ATP8B2 (ATPase phospholipid transporting 8B2)
- ATP8B3 (ATPase phospholipid transporting 8B3)
- ATP8B4 (ATPase phospholipid transporting 8B4 (putative))
- ATP9A (ATPase phospholipid transporting 9A (putative))
- ATP9B (ATPase phospholipid transporting 9B (putative))
- CALHM1 (calcium homeostasis modulator 1)
- CALHM2 (calcium homeostasis modulator 2)
- CALHM3 (calcium homeostasis modulator 3)
- CALHM4 (calcium homeostasis modulator family member 4)
- CALHM6 (calcium homeostasis modulator family member 6)
- CDC50A (cell division cycle 50 P4-ATPase accessory subunit A)
- CLPTM1L (CLPTM1 like)
- CPTP (ceramide-1-phosphate transfer protein)
- EPG5 (ectopic P-granules autophagy protein 5 homolog)
- ESYT1 (extended synaptotagmin 1)
- FAM26E (family with sequence similarity 26 member E)
- LOC107050985 (UDP-galactose translocator-like)
- LOC107055991 (autophagy-related protein 9A-like)
- LOC107056693 (uncharacterized LOC107056693)
- LOC121106450 (solute carrier family 35 member A4)
- LOC418298 (solute carrier family 25 member 33-like)
- LRRC8A (leucine rich repeat containing 8 VRAC subunit A)
- MFSD2A (major facilitator superfamily domain containing 2A)
- MTTP (microsomal triglyceride transfer protein)
- MTTPL (microsomal triglyceride transfer protein-like)
- OSBP (oxysterol binding protein)
- OSBPL10 (oxysterol binding protein like 10)
- OSBPL11 (oxysterol binding protein like 11)
- OSBPL2 (oxysterol binding protein like 2)
- OSBPL5 (oxysterol binding protein like 5)
- OSBPL8 (oxysterol binding protein like 8)
- OSBPL9 (oxysterol binding protein like 9)
- PANX1 (pannexin 1)
- PCTP (phosphatidylcholine transfer protein)
- PITPNA (phosphatidylinositol transfer protein alpha)
- PITPNB (phosphatidylinositol transfer protein beta)
- PITPNC1 (phosphatidylinositol transfer protein cytoplasmic 1)
- PITPNC1L (phosphatidylinositol transfer protein, cytoplasmic 1-like)
- PITPNM1 (phosphatidylinositol transfer protein membrane associated 1)
- PITPNM2 (phosphatidylinositol transfer protein membrane associated 2)
- PITPNM3 (PITPNM family member 3)
- PLSCR1 (phospholipid scramblase 1)
- PLSCR5 (phospholipid scramblase family member 5)
- PLTP (phospholipid transfer protein)
- PRELID1 (PRELI domain containing 1)
- PRELID3A (PRELI domain containing 3A)
- PRELID3B (PRELI domain containing 3B)
- SCARB1 (scavenger receptor class B member 1)
- SCARB2 (scavenger receptor class B member 2)
- SCP2 (sterol carrier protein 2)
- SERINC2 (serine incorporator 2)
- SERINC3 (serine incorporator 3)
- SHOC2 (SHOC2, leucine rich repeat scaffold protein)
- SLC17A9 (solute carrier family 17 member 9)
- SLC19A1 (solute carrier family 19 member 1)
- SLC25A16 (solute carrier family 25 member 16)
- SLC25A17 (solute carrier family 25 member 17)
- SLC25A19 (solute carrier family 25 member 19)
- SLC25A25 (solute carrier family 25 member 25)
- SLC25A32 (solute carrier family 25 member 32)
- SLC25A33 (solute carrier family 25 member 33)
- SLC25A36 (solute carrier family 25 member 36)
- SLC25A4 (solute carrier family 25 member 4)
- SLC25A42 (solute carrier family 25 member 42)
- SLC25A47 (solute carrier family 25 member 47)
- SLC25A5 (solute carrier family 25 member 5)
- SLC25A51 (solute carrier family 25 member 51)
- SLC25A6 (solute carrier family 25 member 6)
- SLC33A1 (solute carrier family 33 member 1)
- SLC35A1 (solute carrier family 35 member A1)
- SLC35A3 (solute carrier family 35 member A3)
- SLC35A5 (solute carrier family 35 member A5)
- SLC35B1 (solute carrier family 35 member B1)
- SLC35B2 (solute carrier family 35 member B2)
- SLC35B3 (solute carrier family 35 member B3)
- SLC35B4 (solute carrier family 35 member B4)
- SLC35C1 (solute carrier family 35 member C1)
- SLC35C2 (solute carrier family 35 member C2)
- SLC35D1 (solute carrier family 35 member D1)
- SLC35D3 (solute carrier family 35 member D3)
- SLC37A1 (solute carrier family 37 member 1)
- SLC37A4 (solute carrier family 37 member 4)
- TMEM241 (transmembrane protein 241)
- TMEM41B (transmembrane protein 41B)
- TMEM63B (transmembrane protein 63B)
- TNFAIP8L3 (TNF alpha induced protein 8 like 3)
- TRIAP1 (TP53 regulated inhibitor of apoptosis 1)
- TRPC5 (transient receptor potential cation channel subfamily C member 5)
- VAT1 (vesicle amine transport 1)
- VDAC2 (voltage dependent anion channel 2)
- VMP1 (vacuole membrane protein 1)
- VPS13A (vacuolar protein sorting 13 homolog A)
- VPS13C (vacuolar protein sorting 13 homolog C)
- VPS13D (vacuolar protein sorting 13 homolog D)
- XKR4 (XK related 4)
- XKR6 (XK related 6)
- XKR7 (XK related 7)
- XKR8 (XK related 8)

GO term: organophosphate ester transport
The directed movement of organophosphate esters into, out of or within a cell, or between cells, by means of some agent such as a transporter or pore. Organophosphate esters are small organic molecules containing phosphate ester bonds.
Identifier: GO:0015748
Parent terms: is a transport
Child terms with annotated genes: nucleotide transport (33); hexose phosphate transport (2); nucleotide-sugar transmembrane transport (13); coenzyme A transport (3); phospholipid transport (80); fatty-acyl-CoA transport (2); thiamine pyrophosphate transmembrane transport (1)
